Gene list: NCI-H522 cell
Species: Homo sapiens
Database: Enrichr library Tissue Protein Expression from ProteomicsDB
Set type: proteins with high abundance in a cell line or tissue by mass spectrometry
Resource: https://www.proteomicsdb.org/

Genes (301):
AADAT, ACBD7, ACTL9, ADAMTS13, ADGRV1, ADH4, ADSS1, AGBL1, AIM2, AKAP4, AKNA, ALAS2, ALKBH4, ANKRD20A4P, ANKS6, ANP32D, ANXA2P2, APBA1, APBB1, ARL5B, ARMCX4, ARRB2, AS3MT, ATAT1, ATG2A,
ATP11B, BHLHE23, BMPR1A, BPIFB4, BRD8, BRPF3, BRSK2, BTBD1, BTN2A1, C1orf105, C6orf120, CA7, CAND2, CAPN13, CAPZA3, CARMIL2, CCDC102B, CCDC120, CCDC81, CCDC83, CDC42SE2, CDCA4, CDK10, CDKN2A, CELF2,
CEND1, CENPM, CEP70, CFAP298, CFAP47, CFAP92, CHEK1, CHEK2, CIMAP2, CKAP2, CNGA1, CNOT6, COL11A1, COL11A2, COL16A1, COL24A1, CRLF2, CRMP1, CTNNBIP1, CUEDC2, DAAM2, DCHS1, DDIT4L, DHRS13, DISC1,
DNAH9, DNM3, DNTT, DOCK8-AS1, DSCC1, ECE2, EDRF1, EIF4E3, ELL3, EMB, EPHA5, ERBB4, ERO1B, EXOSC8, FAM169A, FAM186A, FAM8A1, FANCG, FBXO36, FBXO39, FBXO5, FEZF2, FLVCR1, FXYD6, GABRP,
GALNT12, GDPD1, GJA1, GJA8, GLRX2, GLYATL1, GNB5, GPANK1, GPR174, GRAMD1B, GSC2, GSDMA, HILPDA, HMX1, HOXC13, IFT74, IL31RA, INA, ING5, IQCC, ITGAE, ITPRIP, IZUMO3, JAKMIP2, KBTBD2,
KCNMB3, KCNS1, KDM1B, KIAA1549, KIF1A, KIF21B, KIF4B, KLC3, KLHL32, KRABD3, LCN10, LIMD2, LINC00310, LINC00479, LRP4, LRRC31, LRRC38, LRRC53, LRRC8D, LRRC8E, LRTM3, MAEA, MAGEB6, MALSU1, MAP2,
MARCHF2, MED8, MEX3A, MFNG, MITD1, MKX, MMACHC, MOV10L1, MPND, MTSS2, MYF6, MYL12B, MYO19, NAA60, NACAD, NELL2, NEMP1, NGF, NICOL1, NLRP2, NR1D1, NR1I3, NR2F1, NR2F6, NR5A2,
NSUN6, OPTC, ORMDL2, PACC1, PANX1, PARP16, PATE1, PCDHB2, PCDHB5, PEX13, PEX5L, PHYH, PHYHIP, PI4K2B, PIAS2, PLXNA3, PLXNB1, PNRC1, POLG2, POMGNT1, PPP1R3G, PRR9, PSMC3IP, PVRIG, RAB39A,
RAB39B, RAD17, RAD54L2, RAPGEF2, RAPGEFL1, RCC1L, RCOR2, RCOR3, REEP2, RERE, RIMKLB, RIOK2, ROR2, RPS6KA6, RPUSD3, RUFY3, RYR1, SCML2, SDHAF3, SDK2, SEMA3A, SEMA4C, SEMA4D, SHANK3, SIRT1,
SKIL, SLC25A27, SLC2A3, SLC30A6, SLC39A10, SLC45A3, SLC9D1, SLIT3, SMTNL2, SOSTDC1, SOX2, SPTBN4, ST8SIA4, SULF1, SV2A, SYT14, TAF7L, TAPT1, TBC1D7, TCEA2, TDP2, TDRD10, TFIP11, THAP12, THAP9,
TIGIT, TLCD3A, TM2D1, TMEM17, TMEM185A, TMEM244, TMEM35A, TMEM50A, TOR3A, TRDN, TRERF1, TRIM37, TRIM65, TRIM67, TRIT1, TSHZ1, TSNAXIP1, TSPAN5, TTC21B, TTC28, TUT4, TXK, TXNL4B, ULK1, UNC80,
USP43, USP44, USP49, USP6NL, UST, VGF, VRTN, WDR19, WDR83OS, ZAP70, ZBED6, ZBTB39, ZC3H11D, ZFAND3, ZFTRAF1, ZFYVE26, ZNF217, ZNF248, ZNF3, ZNF436, ZNF577, ZNF581, ZNF696, ZNF709, ZNF85,
ZNF865
